cadherin binding
Homo sapiens, Harmonizome dataset GO Molecular Function Annotations 2015

Interacting selectively and non-covalently with cadherin, a type I membrane protein involved in cell adhesion. (Gene Ontology, GO_0045296)

Link: http://amigo.geneontology.org/amigo/term/GO:0045296
Set type: molecular function

Genes (27):
ANK3, OLFM4, PTPRT, CTNNAL1, TBC1D2, PROM1, CDH13, TRPC4, CTNNA3, CTNNB1, NDRG1, P2RX4, APC, CTNNA1, CDK5R1, PSEN1, JUP, FXYD5, FER, VCL, NEO1, NUMB, PTPRM, CD46, CTNNA2,
MMP24, CTNND1
